mitochondrial large ribosomal subunit
Homo sapiens, Gene Ontology annotations

The larger of the two subunits of a mitochondrial ribosome. Two sites on the ribosomal large subunit are involved in translation: the aminoacyl site (A site) and peptidyl site (P site).

Identifier: GO:0005762
Parent terms: is a organellar large ribosomal subunit; is a mitochondrial protein-containing complex; part of mitochondrial ribosome
Aspect: cellular component
Evidence codes: IBA biological aspect of ancestor; IDA direct assay; IEA electronic annotation; ISS sequence or structural similarity; NAS non-traceable author statement; TAS traceable author statement

Genes annotated directly (52):
- MRPL55 (mitochondrial ribosomal protein L55): part of, NAS PMID:25278503; IDA PMID:28892042; IEA; ISS; 1 more
- MRPL47 (mitochondrial ribosomal protein L47): part of, IDA PMID:25278503; NAS PMID:25278503; IDA PMID:28892042; IBA
- MRPL54 (mitochondrial ribosomal protein L54): part of, NAS PMID:25278503; IDA PMID:25838379; IDA PMID:28892042; IBA
- MRPL20 (mitochondrial ribosomal protein L20): part of, IDA PMID:25278503; NAS PMID:25278503; IDA PMID:28892042
- MRPL53 (mitochondrial ribosomal protein L53): part of, IDA PMID:25278503; NAS PMID:25278503; IDA PMID:28892042; IBA
- MRPL24 (mitochondrial ribosomal protein L24): part of, IDA PMID:25278503; NAS PMID:25278503; IDA PMID:28892042
- GADD45GIP1 (GADD45G interacting protein 1): part of, IDA PMID:22453275; NAS PMID:25278503
- MRPS18A (mitochondrial ribosomal protein S18A): part of, NAS PMID:25278503; IDA PMID:28892042
- MRPL17 (mitochondrial ribosomal protein L17): part of, IDA PMID:25278503; NAS PMID:25278503; IDA PMID:28892042; IBA
- MRPL21 (mitochondrial ribosomal protein L21): part of, IDA PMID:25278503; NAS PMID:25278503; IDA PMID:28892042; IBA
- MRPL38 (mitochondrial ribosomal protein L38): part of, IDA PMID:25278503; NAS PMID:25278503; IDA PMID:28892042; IBA
- MRPL22 (mitochondrial ribosomal protein L22): part of, IDA PMID:25278503; NAS PMID:25278503; IDA PMID:28892042; IBA
- MRPL14 (mitochondrial ribosomal protein L14): part of, IDA PMID:25278503; NAS PMID:25278503; IDA PMID:28892042
- MRPL58 (mitochondrial ribosomal protein L58): part of, IDA PMID:20186120; IDA PMID:25278503; NAS PMID:25278503
- MRPL27 (mitochondrial ribosomal protein L27): part of, NAS PMID:11279069; IDA PMID:25278503; NAS PMID:25278503; IDA PMID:28892042; 1 more
- MRPL45 (mitochondrial ribosomal protein L45): part of, IDA PMID:25278503; NAS PMID:25278503; IDA PMID:28892042; IDA PMID:33602856
- MRPL10 (mitochondrial ribosomal protein L10): part of, IDA PMID:25278503; NAS PMID:25278503; IDA PMID:28892042; ISS; 2 more
- MRPL42 (mitochondrial ribosomal protein L42): part of, IDA PMID:25278503; NAS PMID:25278503; IDA PMID:28892042; IBA
- MRPL49 (mitochondrial ribosomal protein L49): part of, IDA PMID:25278503; NAS PMID:25278503; IDA PMID:28892042; IBA
- MRPL18 (mitochondrial ribosomal protein L18): part of, IDA PMID:25278503; NAS PMID:25278503; IDA PMID:28892042
- MRPL13 (mitochondrial ribosomal protein L13): part of, NAS PMID:11279069; IDA PMID:21531335; IDA PMID:25278503; NAS PMID:25278503; 2 more
- MRPL23 (mitochondrial ribosomal protein L23): part of, IDA PMID:25278503; NAS PMID:25278503; IDA PMID:28892042; TAS PMID:8541832; 1 more
- MRPL48 (mitochondrial ribosomal protein L48): part of, IDA PMID:25278503; NAS PMID:25278503; IDA PMID:28892042
- MRPL30 (mitochondrial ribosomal protein L30): part of, IDA PMID:25278503; NAS PMID:25278503; IDA PMID:28892042; IBA
- MRPL50 (mitochondrial ribosomal protein L50): part of, IDA PMID:25278503; NAS PMID:25278503; IDA PMID:28892042; IBA
- MRPL35 (mitochondrial ribosomal protein L35): part of, IDA PMID:25278503; NAS PMID:25278503; IDA PMID:28892042
- MRPL36 (mitochondrial ribosomal protein L36): part of, NAS PMID:11279069; IDA PMID:25278503; NAS PMID:25278503; IBA
- MRPL2 (mitochondrial ribosomal protein L2): part of, IDA PMID:25278503; NAS PMID:25278503; IDA PMID:28892042; IBA
- MRPL1 (mitochondrial ribosomal protein L1): part of, NAS PMID:25278503; IBA
- MRPL11 (mitochondrial ribosomal protein L11): part of, IDA PMID:25278503; NAS PMID:25278503; IDA PMID:28892042; IBA
- MRPL43 (mitochondrial ribosomal protein L43): part of, IDA PMID:25278503; NAS PMID:25278503; IDA PMID:28892042; IBA
- MRPL39 (mitochondrial ribosomal protein L39): part of, IDA PMID:25278503; NAS PMID:25278503; IDA PMID:28892042
- MRPL32 (mitochondrial ribosomal protein L32): part of, IDA PMID:25278503; NAS PMID:25278503; IDA PMID:28892042; IBA
- MRPL16 (mitochondrial ribosomal protein L16): part of, IDA PMID:25278503; NAS PMID:25278503; IDA PMID:28892042; IBA
- MRPL19 (mitochondrial ribosomal protein L19): part of, IDA PMID:25278503; NAS PMID:25278503; IDA PMID:28892042; IBA
- MRPL40 (mitochondrial ribosomal protein L40): part of, IDA PMID:25278503; NAS PMID:25278503; IDA PMID:28892042; IEA; 1 more
- MRPL37 (mitochondrial ribosomal protein L37): part of, IDA PMID:25278503; NAS PMID:25278503; IDA PMID:28892042
- MRPL12 (mitochondrial ribosomal protein L12): part of, IDA PMID:20186120; NAS PMID:25278503; TAS PMID:8626705; IBA
- MRPL34 (mitochondrial ribosomal protein L34): part of, IDA PMID:25278503; NAS PMID:25278503; IDA PMID:28892042; IBA
- MRPL3 (mitochondrial ribosomal protein L3): part of, IDA PMID:20186120; IDA PMID:25278503; NAS PMID:25278503; IDA PMID:28892042; 1 more
- MRPL51 (mitochondrial ribosomal protein L51): part of, IDA PMID:25278503; NAS PMID:25278503; IDA PMID:28892042; ISS; 1 more
- MRPL44 (mitochondrial ribosomal protein L44): part of, IDA PMID:25278503; NAS PMID:25278503; IDA PMID:28892042; IBA; 1 more
- MRPL4 (mitochondrial ribosomal protein L4): part of, IDA PMID:25278503; NAS PMID:25278503; IDA PMID:28892042; IBA
- MRPL41 (mitochondrial ribosomal protein L41): part of, IDA PMID:16024796; IDA PMID:25278503; NAS PMID:25278503; IDA PMID:28892042; 2 more
- MRPL33 (mitochondrial ribosomal protein L33): part of, IDA PMID:25278503; NAS PMID:25278503; IDA PMID:28892042
- MRPL28 (mitochondrial ribosomal protein L28): part of, IDA PMID:25278503; NAS PMID:25278503; IDA PMID:28892042; IBA
- MRPL52 (mitochondrial ribosomal protein L52): part of, IDA PMID:25278503; NAS PMID:25278503; IDA PMID:28892042; IEA; 2 more
- MRPL9 (mitochondrial ribosomal protein L9): part of, IDA PMID:25278503; NAS PMID:25278503; IDA PMID:28892042; IBA
- MRPL46 (mitochondrial ribosomal protein L46): part of, IDA PMID:25278503; NAS PMID:25278503; IDA PMID:28892042; IBA
- MRPL15 (mitochondrial ribosomal protein L15): part of, IDA PMID:25278503; NAS PMID:25278503; IDA PMID:28892042; IBA
- MRPL57 (mitochondrial ribosomal protein L57): part of, NAS PMID:25278503; IDA PMID:28892042
- MRPS30 (mitochondrial ribosomal protein S30): part of, NAS PMID:25278503; IDA PMID:28892042; IBA
